Organism: Mus musculus
Source: Gene Ontology annotations
Aspect: molecular function
Evidence codes: IBA biological aspect of ancestor; IEA electronic annotation; ISO sequence orthology; ISS sequence or structural similarity

Genes annotated directly (15):
- Ung (uracil DNA glycosylase): enables, IEA; ISO
- Ptcd3 (pentatricopeptide repeat domain 3): enables, IEA; ISS; IBA; ISO
- Cpeb2 (cytoplasmic polyadenylation element binding protein 2): enables, ISS; ISO
- Eral1 (Era like 12S mitochondrial rRNA chaperone 1): enables, ISS; IBA; IEA; ISO
- Eif1 (eukaryotic translation initiation factor 1): enables, IBA; IEA; ISO
- Ddx3x (DEAD box helicase 3, X-linked): enables, ISS; ISO
- Mtif3 (mitochondrial translational initiation factor 3): enables, IEA; ISO; ISS PMID:12095986
- Nme1 (NME/NM23 nucleoside diphosphate kinase 1): enables, IEA; ISO
- Pim1 (Pim1, proto-oncogene, serine/threonine kinase): enables, ISO
- Eif1b (eukaryotic translation initiation factor 1B): enables, IBA
- Npm1 (nucleophosmin 1): enables, IEA; ISO PMID:18809582
- Rbfa (ribosome binding factor A): enables, IEA; ISO
- Mtif2 (mitochondrial translational initiation factor 2): enables, ISS
- Denr (density-regulated protein): enables, IBA
- Abce1 (ATP-binding cassette, sub-family E member 1): enables, IBA

Genes annotated directly: enables, ISS; IEA; ISO (5):
- Dhx29 (DExH-box helicase 29)
- G3bp1 (G3BP stress granule assembly factor 1)
- Larp1 (La ribonucleoprotein 1, translational regulator)
- Mcts1 (malignant T cell amplified sequence 1)
- Usp16 (ubiquitin specific peptidase 16)

GO term: ribosomal small subunit binding
Binding to a small ribosomal subunit.
Identifier: GO:0043024
Parent terms: is a ribosome binding
